Organism: Danio rerio
Source: Gene Ontology annotations
Aspect: cellular component
Evidence codes: IBA biological aspect of ancestor; ISS sequence or structural similarity

Genes annotated directly (4):
- ormdl1 (ORMDL sphingolipid biosynthesis regulator 1): part of, IBA
- ormdl3 (ORMDL sphingolipid biosynthesis regulator 3): part of, ISS; IBA
- sptssa: part of, ISS; IBA
- sptssb: part of, ISS; IBA

GO term: serine palmitoyltransferase complex
A protein complex that catalyses the condensation of L-serine with palmitoyl-CoA to form 3-ketosphinganine, the sphingoid base which is the starting point for all sphingolipids. In bacteria the enzyme is a cytoplasmic homodimer, whereas in eukaryotes the enzyme is a multiprotein complex localised to the endoplasmic reticulum. The eukaryotic complex consists of catalytic components (SPTLC1, SPTLC2 and SPTLC3 in humans; LCB1 and LCB2 in S. cerevisiae) and regulatory components, which include activators (SPTSSA/SPTSSB in humans, TSC3 in S. cerevisiae) and negative regulators (ORMDL1/ORMDL2/ORMDL3 in humans, ORM1/2 in S. cerevisiae ).
Identifier: GO:0017059
Parent terms: is a palmitoyltransferase complex
